Organism: Homo sapiens
Source: Harmonizome dataset GAD Gene-Disease Associations
Set type: disease
Association: gene-disease associations curated from genetic association studies
Measurement: genetic association by data aggregation from genome-wide association and other genetic association studies

Genes (7):
- ABCB1 (ATP binding cassette subfamily B member 1)
- CYP2C19 (cytochrome P450 family 2 subfamily C member 19)
- CYP2C9 (cytochrome P450 family 2 subfamily C member 9)
- UGT1A1 (UDP glucuronosyltransferase family 1 member A1)
- UGT1A4 (UDP glucuronosyltransferase family 1 member A4)
- UGT1A6 (UDP glucuronosyltransferase family 1 member A6)
- UGT1A9 (UDP glucuronosyltransferase family 1 member A9)

Gene list: phenytoin
A imidazolidine-2,4-dione that consists of hydantoin bearing two phenyl substituents at position 5. (Chemical Entities of Biological Interest Ontology, CHEBI_8107)
